BICRA-AS1
Homo sapiens, Enrichr library lncHUB lncRNA Co-Expression

Set type: genes whose expression correlates most with the named gene across public RNA-seq samples
Resource: https://amp.pharm.mssm.edu/lnchub/

Genes (100):
AGO3 AGO4 ALMS1 ANKAR ANKRD36 ANKRD36B ANKRD44 ANKRD61 ARID1B ARID2 ARL17A ARL17B ASH1L ATAD2B ATXN3 BAZ2B BDP1 BIRC6 BTBD18 C11orf65 C6orf163 CCDC200 CD160 DNAH1 EBLN2
GCNT7 GPR52 HELB HELZ HMBOX1 INO80D KANSL1 KCNRG KMT2A KMT2C KMT2D LCOR LRRC37A LRRC37A2 MDM4 MGA MYSM1 N4BP2L2 NAIP NBPF19 NKTR NOTCH2NLA NPIPB5 NPIPB8 NPIPB9
NUTM2G OCLM OGT POU5F2 PROX2 RBM15 RC3H1 RGL4 RPAP2 RSKR SHPRH SLC60A2 SLFNL1 SMG1 SPATA31G1 SPDYE1 SPDYE16 SPDYE2 SPDYE21 SPDYE2B SPDYE5 SPDYE6 SPDYE9 TAS2R19 TAS2R3
TAS2R30 TAS2R31 TAS2R4 TAS2R46 TAS2R50 TET2 TMPPE TNRC6B TSSK4 TYW5 UBN2 USF3 VPS13B VPS13C ZBED6 ZBTB37 ZNF236 ZNF26 ZNF417 ZNF460 ZNF782 ZNF808 ZNF81 ZNF814 ZNF852
